OR7G3
Homo sapiens, Harmonizome dataset Pathway Commons Protein-Protein Interactions

olfactory receptor, family 7, subfamily G, member 3. Olfactory receptors interact with odorant molecules in the nose, to initiate a neuronal response that triggers the perception of a smell. The olfactory receptor proteins are members of a large family of G-protein-coupled receptors (GPCR) arising from single coding-exon genes. Olfactory receptors share a 7-transmembrane domain structure with many neurotransmitter and hormone receptors and are responsible for the recognition and G protein-mediated transduction of odorant signals. The olfactory receptor gene family is the largest in the genome. The nomenclature assigned to the olfactory receptor genes and proteins for this organism is independent of other organisms. [provided by RefSeq, Jul 2008] (NCBI Entrez Gene Database, 390883)

Link: http://www.ncbi.nlm.nih.gov/gene/390883
Set type: interacting protein
Association: protein-protein associations from low-throughput or high-throughput protein-protein interaction data
Measurement: association by data aggregation

Genes (1):
- UBC (ubiquitin C)
